histone methyltransferase activity
Homo sapiens, Gene Ontology annotations

Catalysis of the reaction: S-adenosyl-L-methionine + histone = S-adenosyl-L-homocysteine + methyl-histone. Histone methylation generally occurs on either an arginine or a lysine residue.

Identifier: GO:0042054
Synonyms: histone methylase activity; histone N-methyltransferase activity
Parent terms: is a protein methyltransferase activity; is a histone modifying activity
Child terms with annotated genes: histone H1 methyltransferase activity (1); histone H3 methyltransferase activity (43); histone H4 methyltransferase activity (18); histone H2A methyltransferase activity (3)
Aspect: molecular function
Evidence codes: EXP inferred from experiment; IBA biological aspect of ancestor; IDA direct assay; IEA electronic annotation; IMP mutant phenotype; ISS sequence or structural similarity; TAS traceable author statement

Genes annotated directly (15):
- CARM1 (coactivator associated arginine methyltransferase 1): enables, IDA PMID:19405910
- DOT1L (DOT1 like histone lysine methyltransferase): enables, IDA PMID:17707234; IEA
- EZH2 (enhancer of zeste 2 polycomb repressive complex 2 subunit): enables, IMP PMID:26694085; IEA
- HEMK2 (HemK methyltransferase 2, ETF1 glutamine and histone H4 lysine): enables, EXP PMID:31061526; IEA
- KMT2C (lysine methyltransferase 2C): enables, IDA PMID:22266653
- KMT5A (lysine methyltransferase 5A): enables, IDA PMID:17707234
- KMT5B (lysine methyltransferase 5B): enables, IDA PMID:17707234
- NTMT1 (N-terminal Xaa-Pro-Lys N-methyltransferase 1): enables, IDA PMID:26543159
- PRDM13 (PR/SET domain 13): enables, ISS; IEA
- PRMT1 (protein arginine methyltransferase 1): enables, IDA PMID:19405910; IBA
- PRMT2 (protein arginine methyltransferase 2): enables, IDA PMID:19405910; IBA; IEA
- PRMT5 (protein arginine methyltransferase 5): enables, TAS
- PRMT6 (protein arginine methyltransferase 6): enables, IDA PMID:19405910; IBA
- SETD7 (SET domain containing 7, histone lysine methyltransferase): enables, IDA PMID:17707234
- SUV39H1 (SUV39H1 histone lysine methyltransferase): enables, IDA PMID:10949293; IDA PMID:17707234; IEA

Genes annotated directly: enables, IBA (4):
PRMT8, PRMT9, PRMT3, PRMT7

Genes annotated directly: enables, IEA (21):
- SETMAR (SET and mariner transposase domain methyltransferase)
- SETDB2 (SET domain bifurcated histone lysine methyltransferase 2)
- SMYD3 (SET and MYND domain containing 3)
- SUV39H2 (SUV39H2 histone lysine methyltransferase)
- SETDB1 (SET domain bifurcated histone lysine methyltransferase 1)
- SETD6 (SET domain containing 6, protein lysine methyltransferase)
- ASH1L (ASH1 like histone lysine methyltransferase)
- EHMT2 (euchromatic histone lysine methyltransferase 2)
- NSD2 (nuclear receptor binding SET domain protein 2)
- PRDM6 (PR/SET domain 6)
- PRDM8 (PR/SET domain 8)
- PRDM7 (PR/SET domain 7)
- SETD2 (SET domain containing 2, histone lysine methyltransferase)
- PRDM2 (PR/SET domain 2)
- PRDM9 (PR/SET domain 9)
- NSD1 (nuclear receptor binding SET domain protein 1)
- SMYD2 (SET and MYND domain containing 2)
- SETD4 (SET domain containing 4)
- EZH1 (enhancer of zeste 1 polycomb repressive complex 2 subunit)
- NSD3 (nuclear receptor binding SET domain protein 3)
- EHMT1 (euchromatic histone lysine methyltransferase 1)

Further genes annotated to more specific terms (19):
- FBL (fibrillarin rRNA 2'-O-methyltransferase)
- FBLL1 (fibrillarin like rRNA 2'-O-methyltransferase 1)
- JARID2 (jumonji and AT-rich interaction domain containing 2)
- KDM6B (lysine demethylase 6B)
- KMT2A (lysine methyltransferase 2A)
- KMT2B (lysine methyltransferase 2B)
- KMT2D (lysine methyltransferase 2D)
- KMT5C (lysine methyltransferase 5C)
- MECOM (MDS1 and EVI1 complex locus)
- METTL23 (methyltransferase 23, arginine)
- PRDM16 (PR/SET domain 16)
- SETBP1 (SET binding protein 1)
- SETD1A (SET domain containing 1A, histone lysine methyltransferase)
- SETD1B (SET domain containing 1B, histone lysine methyltransferase)
- SETD5 (SET domain containing 5)
- SMYD1 (SET and MYND domain containing 1)
- SMYD5 (SMYD family member 5)
- TP53BP1 (tumor protein p53 binding protein 1)
- WDR5 (WD repeat domain 5)
